Organism: Canis lupus familiaris
Source: Gene Ontology annotations
Aspect: molecular function
Evidence codes: IBA biological aspect of ancestor; IEA electronic annotation

Genes annotated directly (2):
- MDH1: enables, IEA
- MDH1B: enables, IBA

Genes annotated directly: enables, IEA; IBA (4):
A0A8I3PHB7, MDH2, A0A8I3S5A9, A0A8I3S3J3

GO term: L-malate dehydrogenase (NAD+) activity
Catalysis of the reaction: (S)-malate + NAD+ = oxaloacetate + NADH + H+.
Identifier: GO:0030060
Synonyms: NAD-L-malate dehydrogenase activity
Parent terms: is a malate dehydrogenase activity; is a oxidoreductase activity, acting on the CH-OH group of donors, NAD or NADP as acceptor
